GO term: cytoplasmic ribonucleoprotein granule
Species: Homo sapiens
Database: Gene Ontology annotations
Description: A ribonucleoprotein granule located in the cytoplasm.
Identifier: GO:0036464
Parent terms: is a ribonucleoprotein granule; part of cytoplasm
Child terms with annotated genes: P-body (95); cytoplasmic stress granule (100); chromatoid body (14); P granule (28); cytoplasmic U snRNP body (1); neuronal ribonucleoprotein granule (6)
Aspect: cellular component
Evidence codes: IBA biological aspect of ancestor; IDA direct assay; IEA electronic annotation; ISS sequence or structural similarity

Genes annotated directly (36):
- TUBA1A (tubulin alpha 1a): located in, IDA PMID:15121898
- TUBB (tubulin beta class I): located in, IDA (part of neuroblast (sensu Vertebrata)) PMID:15121898
- STAU1 (staufen double-stranded RNA binding protein 1): located in, IDA (part of neuroblast (sensu Vertebrata); part of cell body; part of neuroblast (sensu Vertebrata); part of dendrite) PMID:15121898; IEA
- FMR1 (fragile X messenger ribonucleoprotein 1): located in, IDA (part of neuroblast (sensu Vertebrata)) PMID:15121898; IDA PMID:15380484; IDA PMID:18093976; IEA
- BTBD1 (BTB domain containing 1): located in, IDA; IDA PMID:12878161; IEA
- MAPT (microtubule associated protein tau): located in, IDA (part of neuroblast (sensu Vertebrata)) PMID:15121898
- L1RE1: located in, IDA PMID:30122351; IEA
- TOP1 (DNA topoisomerase I): located in, IDA PMID:12878161
- FXR1 (FMR1 autosomal homolog 1): is active in, IDA PMID:32706158 | located in, IEA
- RPL6 (ribosomal protein L6): located in, IDA PMID:15121898
- RPS4X (ribosomal protein S4 X-linked): located in, IDA PMID:15121898
- MYH1 (myosin heavy chain 1): located in, IDA PMID:15121898
- ZC3H12D (zinc finger CCCH-type containing 12D): is active in, IBA | located in, IDA
- RBM20 (RNA binding motif protein 20): located in, IDA PMID:33188278; IDA PMID:34732726; IDA PMID:35427468; IEA
- SMN1 (survival of motor neuron 1, telomeric): located in, IDA PMID:18093976
- INA (internexin neuronal intermediate filament protein alpha): located in, IDA (part of neuroblast (sensu Vertebrata)) PMID:15121898
- BTBD2 (BTB domain containing 2): located in, IDA PMID:12878161; IEA
- HNRNPU (heterogeneous nuclear ribonucleoprotein U): located in, IDA PMID:15121898
- RAC1 (Rac family small GTPase 1): located in, IDA (part of neuroblast (sensu Vertebrata)) PMID:15121898
- MOV10 (Mov10 RNA helicase): located in, IDA PMID:30122351; IEA
- TUT4 (terminal uridylyl transferase 4): located in, IDA PMID:30122351; IEA
- NUCLEOLIN (nucleolin multifunctional protein): located in, IDA (part of neuroblast (sensu Vertebrata)) PMID:15121898
- LSM14B (LSM family member 14B): located in, ISS; IEA
- TRIM5 (tripartite motif containing 5): located in, IDA PMID:12878161; IDA PMID:20357094
- RPS6 (ribosomal protein S6): located in, IDA (part of neuroblast (sensu Vertebrata); part of cell body; part of neuroblast (sensu Vertebrata); part of dendrite) PMID:15121898
- PABPC1 (poly(A) binding protein cytoplasmic 1): located in, IDA (part of neuroblast (sensu Vertebrata)) PMID:15121898
- IQGAP1 (IQ motif containing GTPase activating protein 1): located in, IDA (part of neuroblast (sensu Vertebrata)) PMID:15121898
- CDC42 (cell division cycle 42): located in, IDA (part of neuroblast (sensu Vertebrata)) PMID:15121898
- RPLP0 (ribosomal protein lateral stalk subunit P0): located in, IDA PMID:15121898
- DHX9 (DExH-box helicase 9): located in, IDA PMID:10198287; IDA (part of dendrite; part of neuroblast (sensu Vertebrata)) PMID:15121898
- DYNC1I1 (dynein cytoplasmic 1 intermediate chain 1): located in, IDA (part of neuroblast (sensu Vertebrata)) PMID:15121898
- SQSTM1 (sequestosome 1): located in, IDA PMID:20357094
- ACTB (actin beta): located in, IDA PMID:15121898
- RPL28 (ribosomal protein L28): located in, IDA (part of neuroblast (sensu Vertebrata); part of cell body; part of neuroblast (sensu Vertebrata); part of dendrite) PMID:15121898
- ROCK2 (Rho associated coiled-coil containing protein kinase 2): located in, IDA PMID:15121898
- ZC3H12A (zinc finger CCCH-type containing 12A): is active in, IBA | located in, IDA

Genes annotated directly: located in, IEA (9):
ASZ1, CAPRIN1, CASC3, CEP112, CNOT7, EIF4ENIF1, FXR2, ZAR1, ZAR1L

Genes annotated directly: is active in, IBA (4):
KHNYN NYNRIN ZC3H12B ZC3H12C

Genes annotated directly: located in, IDA (15):
- DCP2 (decapping mRNA 2)
- FLG (filaggrin)
- POLDIP3 (DNA polymerase delta interacting protein 3)
- DCP1A (decapping mRNA 1A)
- CMA1 (chymase 1)
- EIF4E (eukaryotic translation initiation factor 4E)
- PSMC2 (proteasome 26S subunit, ATPase 2)
- SERPINB1 (serpin family B member 1)
- SNCAIP (synuclein alpha interacting protein)
- EDC4 (enhancer of mRNA decapping 4)
- SMG5 (SMG5 nonsense mediated mRNA decay factor)
- MAP1LC3C (microtubule associated protein 1 light chain 3 gamma)
- PATL1 (PAT1 homolog 1, processing body mRNA decay factor)
- MOBP (myelin associated oligodendrocyte basic protein)
- YTHDF2 (YTH N6-methyladenosine RNA binding protein F2)

Genes annotated directly: located in, IDA; IEA (4):
DDX6, EDC3, LSM14A, TDRD7

Genes annotated directly: is active in, IBA | located in, IDA; IEA (4):
- AGO1 (argonaute RISC component 1)
- AGO2 (argonaute RISC catalytic component 2)
- AGO3 (argonaute RISC catalytic component 3)
- AGO4 (argonaute RISC component 4)

Further genes annotated to more specific terms (177):
AICDA, AJUBA, ANG, ANKRD34A, ANKRD34B, ANKRD34C, APOBEC3A, APOBEC3B, APOBEC3C, APOBEC3D, APOBEC3F, APOBEC3G, APOBEC3H, ARC, ATXN2, ATXN2L, BMAL1, BPI, C0HMG9, C9orf72, CARHSP1, CELF1, CIRBP, CLOCK, CNOT1,
CNOT2, CNOT3, CNOT8, CNOT9, CPEB1, CSDE1, CTSG, DAZAP2, DCP1B, DCPS, DDX1, DDX19A, DDX19B, DDX25, DDX3X, DDX3Y, DDX4, DHX36, DIS3L2, DYRK3, EIF2S1, EIF3B, EIF4A1, EIF4E2, EIF4EBP2,
EIF4G1, ELAVL1, ENDOV, EXD1, FAM184A, G3BP1, G3BP2, GARRE1, GIGYF2, GRB7, GTSF1, HABP4, HAX1, HECA, HELZ, HELZ2, HENMT1, HIPK2, HNRNPAB, HNRNPK, IGF2BP1, IGF2BP2, IGF2BP3, ISG20, KPNB1,
LARP1, LARP1B, LARP4, LARP4B, LIMD1, LIN28A, LSM1, LSM10, LSM3, LSM4, LSM6, MAEL, MBNL1, MCRIP1, MCRIP2, MEX3A, MEX3B, MOV10L1, NANOS2, NANOS3, NBDY, NOCT, NUFIP2, NXF1, OGFOD1,
PABPC1L, PABPC1L2A, PABPC3, PABPC4, PABPC4L, PABPC5, PAN2, PAN3, PARP12, PATL2, PIWIL1, PIWIL2, PIWIL3, PIWIL4, PKP1, PNRC2, PQBP1, PRKAA2, PRRC2A, PRRC2B, PRRC2C, PSMA2, PSMA4, PSMA6, PSMC3,
PTBP1, PUM1, PUM2, QKI, RBFOX1, RBM4, RBPMS, RBPMS2, RC3H1, RC3H2, RNF135, ROCK1, RPTOR, SAMD4A, SAMD4B, SHFL, SMG1, SNRPG, SNRPGP15, SSB, STAU2, SYNE1, TARDBP, TDRD1, TDRD5,
TDRD6, TDRD9, TDRKH, TIA1, TIAL1, TNRC6A, TNRC6B, TNRC6C, TRIM21, TRIM23, TRIM25, TRIM71, UBAP2, UBAP2L, UHMK1, UPF1, USP5, VCP, WTIP, XRN1, YBX1, YTHDF1, YTHDF3, ZFAND1, ZFP36,
ZFP36L1, ZNFX1
